MP_ABSENT_COCHLEAR_HAIR_CELLS
Mus musculus, MSigDB 2026.2.Mm, Mammalian Phenotype Ontology

absence of the sensory epithelial cells of the cochlea; these cells are normally in synaptic contact with the auditory nerve

Exact source: MP:0004405

Members (12):
- Atoh1 (atonal bHLH transcription factor 1)
- Atp2b2 (ATPase, Ca++ transporting, plasma membrane 2)
- Kcne1 (potassium voltage-gated channel, Isk-related subfamily, member 1)
- Kcnq1 (potassium voltage-gated channel, subfamily Q, member 1)
- Lama2 (laminin, alpha 2)
- Myo15a (myosin XVA)
- Pou4f3 (POU domain, class 4, transcription factor 3)
- Slc12a2 (solute carrier family 12, member 2)
- Slc26a4 (solute carrier family 26, member 4)
- Sox2 (SRY (sex determining region Y)-box 2)
- Tmprss3 (transmembrane protease, serine 3)
- Ush1g (USH1 protein network component sans)
